# positive regulation of odontoblast differentiation

Organism: Sus scrofa
Source: Gene Ontology annotations
Aspect: biological process
Evidence codes: IEA electronic annotation

Any process that activates or increases the frequency, rate or extent of odontoblast differentiation.

Genes annotated directly (3):
- BMP2 (bone morphogenetic protein 2): involved in, IEA
- CTNNB1 (catenin beta 1): involved in, IEA
- SERPINE1 (serpin family E member 1): involved in, IEA

Identifier: GO:1901331
Synonyms: up regulation of odontoblast differentiation; up-regulation of odontoblast differentiation; upregulation of odontoblast differentiation
Parent terms: is a regulation of odontoblast differentiation; is a positive regulation of neuroepithelial cell differentiation
Regulates: positively regulates odontoblast differentiation
